AATF
Homo sapiens, miEAA, miRTarBase mature

microRNAs (9):
- hsa-let-7b-5p
- hsa-miR-1226-3p
- hsa-miR-124-3p
- hsa-miR-149-5p
- hsa-miR-151a-3p
- hsa-miR-4530
- hsa-miR-524-3p
- hsa-miR-525-3p
- hsa-miR-634
